Organism: Mus musculus (genes given as human orthologs)
Source: Harmonizome dataset MPO Gene-Phenotype Associations
Set type: phenotype
Association: gene-phenotype associations from phenotyping studies of knockout mice
Measurement: association by various assays depending on phenotype

Genes (9):
- F13A1 (coagulation factor XIII A chain)
- CXADR (CXADR cell adhesion molecule)
- ATP7A (ATPase copper transporting alpha)
- SCG5 (secretogranin V)
- TGFBR2 (transforming growth factor beta receptor 2)
- TGFB3 (transforming growth factor beta 3)
- TGFBR1 (transforming growth factor beta receptor 1)
- FBN1 (fibrillin 1)
- LOX (lysyl oxidase)

Set: hemothorax
The presence of blood in the pleural space. (Human Phenotype Ontology, HP_0012151)
Link: http://www.informatics.jax.org/searches/Phat.cgi?id=MP:0005243
